# actin filament organization

Organism: Schizosaccharomyces pombe
Source: Gene Ontology annotations
Aspect: biological process
Evidence codes: IBA biological aspect of ancestor; IEA electronic annotation; IMP mutant phenotype; ISO sequence orthology

A process that is carried out at the cellular level which results in the assembly, arrangement of constituent parts, or disassembly of cytoskeletal structures comprising actin filaments. Includes processes that control the spatial distribution of actin filaments, such as organizing filaments into meshworks, bundles, or other structures, as by cross-linking.

Genes annotated directly (7):
- aim21 (protein Aim21): involved in, ISO PMID:29467252
- cap1 (adenylyl cyclase-associated protein Cap1): involved in, IMP PMID:26542710; IBA
- end3 (actin cortical patch component End3): involved in, IEA; ISO
- hob3 (BAR adaptor protein Hob3): involved in, IEA
- lsb4 (actin cortical patch component Lsb4): involved in, ISO
- lsb5 (protein lsb5): involved in, IEA; IBA
- shk1 (PAK-like kinase Shk1): involved in, IEA

Genes annotated directly: involved in, IBA (16):
- cdc42 (Rho family GTPase Cdc42)
- cdc8 (tropomyosin)
- crn1 (coronin Crn1)
- end4 (clathrin adaptor End4)
- ent1 (epsin)
- myo1 (myosin I myo1)
- myo51 (myosin type V)
- myo52 (myosin type V)
- ppk29 (Ark1/Prk1 family protein kinase Ppk29)
- ppk30 (Ark1/Prk1 family protein kinase Ppk30)
- ppk38 (Ark1/Prk1 family protein kinase Ppk38)
- rho1 (Rho family GTPase Rho1)
- rho2 (Rho family GTPase Rho2)
- rho3 (Rho family GTPase Rho3)
- rho4 (Rho family GTPase Rho4)
- rho5 (Rho family GTPase Rho5)

Further genes annotated to more specific terms (25):
- stg1 (SM22/transgelin-like actin-modulating protein Stg1)
- arc4 (ARP2/3 actin-organizing complex subunit Arc4)
- cdc12 (cytokinetic formin Cdc12)
- arc1 (ARP2/3 actin-organizing complex WD repeat subunit Sop2)
- fim1 (fimbrin)
- arc2 (ARP2/3 actin-organizing complex subunit Arc34)
- rax2 (cell polarity factor Rax2)
- vrp1 (verprolin)
- wsp1 (actin assembly factor)
- rng9 (protein Rng9)
- ain1 (alpha-actinin)
- arc3 (ARP2/3 actin-organizing complex subunit Arc21)
- cdc3 (profilin)
- arp2 (ARP2/3 actin-organizing complex actin-related protein subunit Arp2)
- twf1 (twinfilin)
- arp3 (ARP2/3 actin-organizing complex actin-related protein subunit Arp3)
- aip1 (actin cortical patch component Aip1)
- bud6 (actin-interacting protein 3)
- arc5 (ARP2/3 actin-organizing complex subunit Arc5)
- rng8 (protein Rng8)
- rng2 (IQ motif containing GTPase activating protein)
- adf1 (cofilin)
- bzz1 (diacylglycerol-binding protein Bzz1)
- dip1 (endocytosis protein Dip1)
- for3 (formin For3)

Identifier: GO:0007015
Synonyms: actin filament organisation
Parent terms: is a supramolecular fiber organization; part of actin cytoskeleton organization
Child terms with annotated genes: actin polymerization or depolymerization (9); actin nucleation (12); actin filament network formation (1); actin crosslink formation (2); actin filament bundle organization (11); actin filament branching (8); actomyosin contractile ring assembly actin filament organization (5)
